Set: MP_DECREASED_SUSCEPTIBILITY_TO_INJURY
Species: Mus musculus
Database: MSigDB 2026.2.Mm, Mammalian Phenotype Ontology
Description: less than the normal reaction to trauma, especially that by physical means
Exact source: MP:0005166

Members (190):
Fhl1, Col1a1, Fasl, Wdr83, Aqp4, Hsph1, Herpud1, Fcmr, Nfatc3, Pld1, Il1b, Nampt, Gpx3, Sstr2, Cebpd, Mapk14, Rnf213, Myd88, Adora3, Itgb6, Lbp, Mapk8ip1, Fam3d, Hint1, Trem1,
Slc34a2, Nox4, Tgm2, Maoa, Ccr2, Atp5if1, Map3k2, Nos2, Hprt1, Cd40, Folh1, Ace, Fcer1g, Cd6, Ighm, Rcan1, Vwf, F11, Parp1, Sorcs2, Rbm7, Il18, Esm1, Panx2, Mmp9,
Jund, Ucp2, Pacc1, Kcnn4, Gsk3b, Scgb3a2, Adora2b, Il4, Pycr1, Plau, Serpinf2, Cst3, Mff, Mir326, Nlrp1b, Camta2, Thbs1, Olfm1, Dffb, Nbeal2, Stk11ip, Ryr2, Snta1, Lif, Tsc2,
Bid, Cd44, Txndc5, Cd300a, Cand2, Nol3, Pla2g10, Grk5, Wwtr1, Gpr180, Becn1, F2rl1, Trpc4ap, Slc29a2, Mep1b, Plat, Itgam, Postn, Agtr2, C6, Mapk9, F12, Cxcr3, 2500002B13Rik, Adora2a,
Serpina3k, Bbc3, Ednrb, Mlkl, C1qtnf7, Prkca, Retnlb, Ngfr, Trpv4, Dapk1, Ndrg2, Klf5, Cx3cl1, Slc9a1, Rps6ka2, Il1r1, Camk2d, Olr1, Il6, Enoph1, Mir22, Epas1, Smad3, Map3k5, Apoe,
Cul5, Uaca, Lgals3, Chrnb2, Vgll3, Cfp, Alkbh7, Msmp, Setd7, Ticam1, Cr2, Nos1, Mylk, S100a16, Camk2g, Csrp3, Ptgs2, Cavin4, Ppp3cb, Rasal3, Pde9a, Tmem11, Hdac2, Dyrk1b, Dusp6,
Chaer1, Cx3cr1, Cd40lg, Apold1, Stim2, Mmp3, Ifng, Ccr5, Npr1, Ppif, Egr1, Trim10, Hc, Mapkapk2, Masp2, Acp1, Gata4, Fam13a, Cpxm2, Gm12610, BC004004, Pla2g5, Mir21a, Cd300lb, Agtr1a,
Unc13d, Mgat5b, Dusp8, Gsdme, Mmp7, C3, Gucy2g, Pla2g4a, Colec11, Smoc2, Tlr2, Fcgr4, Il13, Actc1dt, Tlr4
